CTCF 33576154 ChIP-Seq Human HilarLN ProstateCancer (part 1 of 2)
Homo sapiens, Enrichr library ChEA 2022

Study: PMID:33576154
Set type: target genes near binding peaks of a transcription factor in ChIP experiments
Resource: https://maayanlab.cloud/chea3/

Genes (3649):
A2ML1, AAAS, AACS, AADAT, AANAT, AARS2, AASS, AATF, ABCA1, ABCA2, ABCA3, ABCA7, ABCB10, ABCB8, ABCB9, ABCC12, ABCC4, ABCC5, ABCD4, ABCE1, ABCF2, ABCF3, ABHD14B, ABHD16A, ABHD5,
ABHD6, ABI1, ABLIM3, ABR, ABT1, ABTB2, ACACA, ACAD9, ACAP2, ACAT2, ACBD4, ACBD6, ACCS, ACE, ACHE, ACIN1, ACO2, ACOT4, ACP2, ACSL3, ACSS2, ACTB, ACTL10, ACTR1A, ADAM11,
ADAM15, ADAM17, ADAMTS17, ADAMTS7, ADAMTSL2, ADAMTSL4, ADAP1, ADCK2, ADCK5, ADCY4, ADGRD1, ADGRL1, ADI1, ADIPOR2, ADK, ADM, ADNP, ADORA2B, ADPGK, ADRA1B, ADRA2A, ADRA2B, ADRM1, ADSS1, ADSS2,
AEBP2, AFAP1L2, AFF1, AFMID, AFTPH, AGBL3, AGFG2, AGO1, AGO2, AHCY, AHCYL1, AHCYL2, AHNAK2, AHSA1, AHSG, AJM1, AJUBA, AKAP10, AKAP12, AKAP8, AKR1B15, AKR1C3, AKR1D1, ALAD, ALAS1,
ALCAM, ALDH16A1, ALDH1A2, ALDH3A1, ALDH3A2, ALG10, ALG10B, ALG13, ALG14, ALG2, ALG3, ALG5, ALG6, ALK, ALKBH1, ALKBH2, ALKBH6, ALOXE3, ALPL, AMDHD2, AMER1, AMFR, AMHR2, AMN1, AMOTL1,
AMPD2, AMZ1, ANAPC11, ANAPC2, ANAPC5, ANGEL1, ANKAR, ANKIB1, ANKLE1, ANKMY1, ANKRD10, ANKRD11, ANKRD13A, ANKRD13B, ANKRD17, ANKRD2, ANKRD24, ANKRD31, ANKRD36, ANKRD36B, ANKRD39, ANKRD40, ANKRD40CL, ANKRD44, ANKRD46,
ANKRD52, ANKRD53, ANKRD6, ANKRD62, ANKRD63, ANKS6, ANP32B, ANTKMT, ANTXR1, ANXA2R, ANXA5, ANXA7, AOC2, AP1G2, AP2A1, AP2A2, AP3M1, AP3M2, AP4E1, AP4M1, AP5B1, AP5S1, AP5Z1, APBA1, APBA3,
APBB2, APEH, API5, APLP2, APMAP, APOA5, APOB, APOE, APOL2, APP, APRT, AQP6, AQP7, AQR, AR, ARAF, ARAP2, ARAP3, ARF5, ARFGAP2, ARFIP2, ARFRP1, ARG2, ARHGAP22, ARHGAP26,
ARHGAP27, ARHGAP30, ARHGAP39, ARHGDIA, ARHGEF11, ARHGEF12, ARHGEF16, ARHGEF17, ARHGEF18, ARHGEF2, ARHGEF3, ARHGEF39, ARHGEF40, ARHGEF9, ARID1A, ARID2, ARID3A, ARIH1, ARL14EP, ARL16, ARL2, ARL4A, ARL5C, ARL6IP1, ARL8B,
ARMC1, ARMC12, ARMC5, ARMC7, ARMH3, ARPC1A, ARPC2, ARPC3, ARPC4-TTLL3, ARRB2, ARRDC2, ARRDC3, ARRDC4, ARSA, ARSG, ART4, ARTN, ASAP2, ASB2, ASB6, ASB8, ASCL5, ASF1A, ASIC1, ASMTL,
ASNS, ASNSD1, ATAD2B, ATAD3A, ATAT1, ATF2, ATF3, ATF4, ATF6B, ATF7IP, ATG101, ATG13, ATG16L1, ATG16L2, ATL2, ATL3, ATM, ATMIN, ATN1, ATP13A1, ATP1B1, ATP1B3, ATP2C1, ATP5F1B, ATP5F1D,
ATP5MC1, ATP5MC2, ATP5ME, ATP6V0A1, ATP6V0C, ATP6V0D1, ATP6V1B2, ATP8B2, ATP8B3, ATP8B4, ATR, ATXN2, ATXN2L, ATXN3, ATXN7L2, ATXN7L3, AXIN1, AXIN2, AZIN1, B3GALNT2, B3GALT4, B3GAT2, B3GLCT, B4GALNT1, B4GALT6,
B9D1, BACE2, BACH1, BAG1, BAG2, BAIAP2, BAIAP2L1, BAMBI, BASP1, BATF3, BAZ1B, BAZ2A, BAZ2B, BBC3, BBS10, BCAM, BCAP29, BCAS4, BCAT2, BCL2L1, BCL2L11, BCL6, BCL6B, BCL7B, BCL7C,
BCO2, BCR, BDH1, BDH2, BDNF, BEND3, BEND6, BEST1, BEST4, BHLHA9, BICD1, BICD2, BICDL2, BIN3, BIRC2, BLOC1S2, BLOC1S4, BLVRB, BMF, BMP1, BNIP1, BNIP3L, BOD1, BORCS6, BORCS8,
BPIFB1, BPTF, BRAF, BRAT1, BRD2, BRD7, BRF2, BRI3, BRINP2, BRMS1L, BRPF3, BRSK1, BSG, BTBD17, BTBD7, BTBD9, BTG1, BUD23, BYSL, BZW2, C1QBP, C1QC, C1QL4, C1QTNF1, C1QTNF6,
C1R, C1RL, C1S, C2CD3, CA11, CA13, CA14, CA2, CAAP1, CAB39, CABP1, CACFD1, CACNA1A, CACNA1H, CACNB3, CACTIN, CACYBP, CADM1, CALB2, CALCB, CALM1, CALR, CAMK2D, CAMLG, CAMTA1,
CAMTA2, CAPN1, CAPN10, CAPN2, CAPN5, CAPN7, CAPRIN2, CAPZA2, CARM1, CARMIL1, CARMIL2, CARS1, CASKIN1, CASKIN2, CASP6, CASP8, CASTOR1, CATIP, CATSPERD, CATSPERG, CATSPERZ, CAV1, CBFA2T3, CBL, CBLL1,
CBLN2, CBX4, CBX5, CBX6, CBX7, CC2D2A, CCDC107, CCDC110, CCDC117, CCDC12, CCDC124, CCDC127, CCDC14, CCDC142, CCDC144A, CCDC149, CCDC175, CCDC177, CCDC200, CCDC3, CCDC40, CCDC42, CCDC50, CCDC59, CCDC6,
CCDC66, CCDC71L, CCDC73, CCDC77, CCDC80, CCDC83, CCDC85A, CCDC85B, CCDC87, CCDC88B, CCDC88C, CCDC97, CCDC9B, CCL1, CCL27, CCN1, CCN2, CCNB3, CCNDBP1, CCNE2, CCNG2, CCNL1, CCNT2, CCR10, CCT4,
CCT6A, CCT7, CD160, CD164, CD274, CD2AP, CD2BP2, CD300LG, CD58, CD6, CD72, CD8A, CDAN1, CDC14B, CDC25B, CDC37, CDC37L1, CDC42BPB, CDC42BPG, CDC42EP1, CDC42EP2, CDC42EP4, CDC50B, CDC73, CDCA7,
CDCA8, CDH22, CDH23, CDH24, CDHR3, CDIPT, CDK13, CDK14, CDK17, CDK18, CDK2AP1, CDK2AP2, CDK3, CDK5RAP3, CDK6, CDK9, CDKL4, CDKN1A, CDKN2B, CDKN2C, CDKN2D, CDPF1, CDR2L, CDYL2, CEACAM1,
CEACAM5, CEACAM6, CEACAM8, CEBPA, CEBPB, CEBPD, CEBPE, CELF1, CELF5, CELSR3, CEMIP, CEMIP2, CENPM, CENPN, CENPS-CORT, CENPT, CENPU, CENPX, CEP120, CEP126, CEP135, CEP162, CEP250, CEP63, CEP70,
CEP85, CERCAM, CERS1, CES3, CFAP299, CFAP410, CFAP45, CFAP46, CFAP52, CFAP65, CFAP77, CFD, CFLAR, CGN, CHCHD10, CHCHD5, CHD1L, CHD7, CHD9, CHEK1, CHIT1, CHMP4C, CHMP6, CHMP7, CHODL,
CHORDC1, CHP1, CHPF, CHRNE, CHST13, CHSY1, CIAO1, CIAO3, CIART, CIB1, CIB2, CIDEB, CIRBP, CISD3, CITED2, CIZ1, CKB, CKS2, CLASP2, CLBA1, CLCF1, CLDN1, CLDN3, CLDND1, CLEC11A,
CLK3, CLN6, CLPB, CLTB, CLTC, CLU, CMTM3, CNBP, CNEP1R1, CNIH1, CNNM2, CNNM3, CNNM4, CNOT10, CNOT11, CNPY2, CNPY3, CNPY4, CNTFR, COA6, COBLL1, COG1, COG2, COIL, COL13A1,
COL14A1, COL1A1, COL1A2, COL20A1, COL23A1, COL26A1, COL27A1, COL6A2, COL8A2, COLGALT1, COMMD5, COMMD8, COMTD1, COPRS, COPS4, COPS6, COPS7B, COPZ1, COQ10A, COQ10B, COQ5, COQ7, CORIN, CORO1C, CORO6,
COTL1, COX11, COX14, COX5A, COX8A, COXFA4L2, CPD, CPEB3, CPED1, CPNE2, CPNE3, CPNE4, CPNE5, CPNE7, CPNE8, CPSF1, CPSF2, CPSF4, CPSF6, CPSF7, CR2, CRABP2, CRB2, CRBN, CREB3L1,
CREB3L4, CREB5, CREBBP, CREBRF, CREG2, CRELD1, CREM, CRH, CRIP2, CRK, CRKL, CRLF3, CRY1, CRYM, CS, CSF3, CSHL1, CSK, CSMD3, CSNK1A1, CSNK1G1, CSNK1G2, CSNK2A2, CSPP1, CSRNP2,
CST9, CSTF3, CTDSP1, CTDSPL2, CTNNA3, CTNNB1, CTNND2, CTSB, CTSC, CTSO, CTU1, CTXN1, CUEDC2, CUL7, CUX1, CUX2, CXADR, CXCL3, CYB561D1, CYC1, CYCS, CYP1B1, CYP46A1, CYP51A1, CYREN,
DAB2IP, DACT1, DAGLA, DAGLB, DAND5, DAPK2, DCAF1, DCAF11, DCAF16, DCAF5, DCDC2, DCP1B, DCTN1, DCTN6, DCTPP1, DCXR, DDAH2, DDB2, DDHD2, DDIT4, DDX17, DDX18, DDX21, DDX23, DDX27,
DDX46, DDX47, DDX5, DDX52, DDX55, DDX59, DECR1, DECR2, DEF6, DEF8, DEGS1, DEK, DENND3, DENND4B, DENND6B, DENR, DEPDC5, DEPP1, DEPTOR, DERL1, DESI2, DET1, DEXI, DGAT1, DGCR8,
DGKA, DGKZ, DHDDS, DHRS1, DHRS13, DHRS2, DHRS4, DHRS7, DHX16, DHX30, DHX34, DHX8, DIAPH1, DIO2, DIP2A, DIP2B, DIPK2A, DIRAS2, DIXDC1, DLC1, DLD, DLEC1, DLGAP4, DLK2, DLL4,
DLST, DLX2, DLX3, DMAC2L, DMKN, DMTF1, DMTN, DNAAF2, DNAH7, DNAJB1, DNAJB2, DNAJB5, DNAJC11, DNAJC22, DNAJC7, DNER, DNLZ, DNM1, DNM1L, DNM2, DNMBP, DNMT1, DNMT3A, DNMT3B, DNPEP,
DNPH1, DOCK3, DOCK4, DOCK6, DOK2, DOLPP1, DOP1A, DPEP2, DPH7, DPP3, DPP8, DPY19L1, DPY19L4, DPYS, DPYSL2, DPYSL3, DPYSL5, DRAM1, DRAP1, DRC12, DRC4, DRC8, DRD1, DRG2, DSCAML1,
DSN1, DST, DTD1, DTWD2, DTX4, DTYMK, DUSP1, DUSP11, DUSP13B, DUSP16, DUSP23, DVL1, DYNC1H1, DYNC1LI2, DYNLL1, DYRK3, DYRK4, DZIP1L, E4F1, EAPP, EARS2, ECE2, ECI1, ECT2, EDEM2,
EDN1, EEA1, EEF1A1, EEF1AKMT1, EEF1AKMT3, EEF1D, EEF2, EEF2K, EEIG2, EEPD1, EFCAB11, EFHD1, EFNA3, EFNB1, EFNB2, EGR1, EGR2, EHBP1L1, EHD1, EHD2, EHMT2, EID1, EID2, EID2B, EIF1,
EIF1AD, EIF1B, EIF2A, EIF2B4, EIF2B5, EIF2D, EIF2S1, EIF2S3, EIF3F, EIF3G, EIF3H, EIF4A2, EIF4A3, EIF4EBP1, EIF4EBP3, EIF4ENIF1, EIF5, EIF5B, ELAC2, ELAVL3, ELF3, ELK4, ELL, ELL2, ELL3,
ELMO1, ELMO3, ELMOD2, ELN, ELOA, ELOC, ELOVL7, ELP5, ELP6, EMC9, EME2, EMG1, EMID1, EML2, EML3, EML5, EMP2, ENC1, ENDOG, ENDOU, ENGASE, ENOSF1, ENPP3, ENPP4, ENSA,
ENTPD2, ENTPD4, EOGT, EP400, EPB41L1, EPB41L4B, EPC1, EPDR1, EPHA4, EPHA6, EPHB1, EPHB3, EPHB4, EPHB6, EPM2AIP1, EPN2, EPOP, EPOR, EPRS1, ERAL1, ERBB3, ERC1, ERCC1, ERCC4, ERF,
ERG28, ERGIC1, ERI1, ERLIN2, ERMARD, ERMP1, ERO1B, ERP29, ERRFI1, ESAM, ESCO1, ESR2, ESRP1, ESRP2, ESRRA, ESS2, ESYT1, ESYT2, ETF1, ETFBKMT, ETS2, EVI5L, EVPL, EWSR1, EXD2,
EXOC4, EXOC7, EXOG, EXOSC6, EXOSC8, EXT2, EXTL3, EZH1, EZR, F2R, FAAH, FAAP100, FAAP20, FABP5, FABP6, FADS3, FAF2, FAIM, FAM124A, FAM133B, FAM13A, FAM13B, FAM156A, FAM162A, FAM167A,
FAM171A1, FAM171A2, FAM174C, FAM178B, FAM199X, FAM20B, FAM217B, FAM220A, FAM222A, FAM222B, FAM227B, FAM234A, FAM241B, FAM3C, FAM43A, FAM50B, FAM53A, FAM53C, FAM76A, FAM89B, FAM8A1, FANCA, FAR1, FARP1, FASTKD4,
FAU, FBL, FBLN2, FBRS, FBXL13, FBXL14, FBXL19, FBXL8, FBXO11, FBXO24, FBXO31, FBXO33, FBXO34, FBXO43, FBXO5, FBXO7, FBXO9, FBXW5, FCHO2, FCHSD2, FCRL6, FDFT1, FEM1A, FEM1B, FERMT3,
FES, FFAR1, FGD6, FGF1, FGF11, FGF18, FGF19, FGF7, FGF8, FGF9, FGFBP3, FGFR1, FGFR4, FHL2, FIBP, FIS1, FITM2, FJX1, FKBP10, FKBP14, FKBP2, FKBP3, FKBP4, FKBP7, FKBPL,
FLNA, FLNB, FLT3LG, FLVCR2, FLYWCH1, FMNL3, FMO4, FMO5, FNDC1, FNDC3B, FNDC5, FNTA, FNTB, FOS, FOSL2, FOXA1, FOXA2, FOXA3, FOXD2, FOXJ2, FOXK1, FOXK2, FOXO3, FOXS1, FRG1,
FRMD5, FRMD6, FRS3, FSCN2, FSIP2, FST, FSTL3, FTCDNL1, FTSJ3, FUCA1, FUT8, FXN, FXR1, FXR2, FXYD3, FXYD7, FYB1, FYN, FZD1, FZD2, FZD4, FZD5, G2E3, G3BP1, G3BP2,
G6PC3, GAA, GAB2, GABBR1, GABPB2, GABRB1, GAD1, GADD45B, GADD45G, GAL3ST3, GALK1, GALNT11, GALNT16, GALNT4, GAMT, GAPDH, GAPVD1, GAS2L1, GASK1B, GATA2, GATAD1, GCAT, GCDH, GCH1, GCLC,
GCLM, GCNT1, GDF15, GDF5, GDNF, GDPD1, GDPD3, GDPD5, GET1, GET3, GET4, GFI1B, GFM1, GFOD1, GGA1, GGACT, GGCX, GGT7, GH1, GH2, GHDC, GHR, GID4, GIGYF2, GIMAP8,
GINS1, GINS4, GJC3, GJD3, GLB1, GLG1, GLI1, GLI2, GLI4, GLIPR1L1, GLIPR1L2, GLIS2, GLO1, GLOD5, GLTP, GLTPD2, GLYCTK, GMFB, GMIP, GMPPA, GNAI1, GNAI2, GNAI3, GNAS, GNAT1,
GNB1L, GNL3, GNPNAT1, GNPTAB, GOLGA1, GOLGA5, GOLGA7, GOLT1A, GON7, GORASP2, GOSR1, GOT1, GOT2, GPAT4, GPATCH8, GPBP1L1, GPCPD1, GPER1, GPN3, GPR108, GPR142, GPR156, GPR160, GPR162, GPRASP2,
GPRC5B, GPRC5C, GPSM3, GRAMD1A, GRAMD1C, GRAMD2A, GRB10, GRB2, GRHL2, GRIK4, GRIN2A, GRIN2C, GRIN3B, GRK2, GRK4, GRK5, GRK6, GRM4, GRM8, GRN, GSE1, GSTA4, GSTO2, GSTZ1, GTF2A1,
GTF2IRD2B, GTF3A, GTPBP1, GTPBP10, GTPBP4, GTSE1, GUK1, GYS1, GZF1, H1-0, H1-10, H2AC11, H2AX, H2AZ1, H2AZ2, H2BC14, H3-3A, H3-3B, H3C2, H3C6, H4C2, H6PD, HACD3, HAGH, HAO2,
HAS2, HAX1, HBEGF, HBP1, HBQ1, HCRT, HCRTR1, HDAC10, HDAC11, HDAC5, HDDC3, HDGF, HDGFL2, HEBP2, HECTD1, HECTD2, HELQ, HEMK1, HEPACAM2, HERC3, HERC6, HERPUD1, HES1, HES2, HES3,
HES4, HEXIM1, HEY1, HGFAC, HIBADH, HIBCH, HIC1, HIF1AN, HILPDA, HINT3, HIPK2, HIPK3, HLA-DMA, HLCS, HM13, HMGB1, HMGCR, HMOX2, HNRNPA1, HNRNPAB, HNRNPC, HNRNPDL, HNRNPH1, HNRNPL, HNRNPLL,
HNRNPM, HNRNPUL1, HOMER1, HOMER3, HOOK2, HOXA10, HOXB5, HOXB7, HOXC10, HOXC5, HOXD12, HPCAL1, HPD, HPS3, HRH1, HROB, HS1BP3, HS3ST1, HS6ST1, HSD11B1L, HSD17B14, HSD3B7, HSP90AA1, HSP90AB1, HSPA1A,
HSPA1B, HSPA1L, HSPA2, HSPA5, HSPA8, HSPA9, HSPB1, HTR7, HYAL2, HYOU1, IARS1, IBA57, ICAM1, ID2, IDE, IDH1, IER2, IER5, IER5L, IFFO1, IFI16, IFRD1, IFT122, IFT140, IFT38,
IFT46, IGF1R, IGF2, IGFBP3, IGFBP6, IGSF11, IGSF8, IGSF9, IKZF3, IL12A, IL17D, IL17RD, IL1R2, IL1RAP, IL20, IL20RA, IL27RA, IL6R, IL6ST, ILDR1, IMP3, IMP4, IMPDH2, INF2, ING1,
ING5, INHBE, INIP, INKA1, INKA2, INO80, INPP5E, INPP5F, INPP5J, INPPL1, INSIG1, INSL6, INSYN2B, INTS1, INTS14, INTS3, INTS4, INTS6, INTS7, INTS8, IPO13, IPO9, IPPK, IQCC, IQCE,
IQCN, IQGAP2, IRF2BP1, IRF2BP2, IRF9, IRGM, IRGQ, IRS1, IRS2, ISCU, ISG20L2, IST1, ISY1-RAB43, ITFG2, ITGA1, ITGA10, ITGA4, ITGA8, ITGA9, ITGAE, ITGB1BP1, ITGB2, ITGB4, ITM2C, ITPK1,
ITPKC, ITPR1, ITPR2, IVD, JADE1, JADE2, JAG1, JAG2, JAKMIP3, JARID2, JMJD6, JPT2, JRK, JTB, JUN, JUNB, JUND, JUP, KALRN, KANSL1, KANSL3, KAT2B, KAT5, KAT6B, KAT7,
KATNBL1, KAZALD1, KAZN, KBTBD13, KCNA2, KCNA7, KCNB1, KCND2, KCNE1, KCNE2, KCNH1, KCNH4, KCNIP2, KCNIP3, KCNJ11, KCNK15, KCNK7, KCNT1, KCTD12, KCTD15, KCTD18, KCTD6, KCTD8, KDELR1, KDM1B,
KDM2A, KDM2B, KDM3B, KDM4B, KDM5A, KDM7A, KHK, KHNYN, KHSRP, KIAA0319, KIAA1549, KIAA1671, KIAA1755, KIF14, KIF17, KIF1B, KIF21A, KIF22, KIF26A, KIF26B, KIF27, KIF7, KIFC1, KIFC2, KIFC3,
KIRREL1, KISS1R, KIZ, KLC1, KLC2, KLC3, KLF1, KLF10, KLF14, KLF15, KLF16, KLF17, KLF2, KLF6, KLF7, KLHDC10, KLHDC2, KLHDC8B, KLHDC9, KLHL11, KLHL12, KLHL22, KLHL41, KLHL8, KMT2A,
KMT2B, KRCC1, KREMEN2, KRT8, KRTAP5-5, KRTCAP2, KRTCAP3, KSR1, KTN1, KXD1, L2HGDH, L3HYPDH, L3MBTL1, LACTB2, LANCL2, LARGE1, LAS1L, LATS2, LCOR, LCTL, LDB1, LDLR, LEFTY1, LETM2, LETMD1,
LGI4, LGMN, LGR6, LHPP, LIG1, LIG3, LIMCH1, LIMD1, LIMD2, LIMK2, LIMS1, LIMS2, LIN7B, LINGO1, LINS1, LKAAEAR1, LLGL2, LMNTD2, LMTK2, LOC391322, LOC728743, LOXHD1, LPAR2, LPCAT1, LPCAT3,
LPCAT4, LPGAT1, LPIN1, LPIN2, LPIN3, LPO, LPXN, LRATD1, LRATD2, LRCH1, LRFN2, LRIG1, LRIG2, LRP10, LRP11, LRPAP1, LRR1, LRRC23, LRRC37A3, LRRC37B, LRRC43, LRRC49, LRRC4C, LRRC56, LRRC59,
LRRC71, LRRC73, LRRC8A, LRRC8C, LRRD1, LRRK1, LRWD1, LSG1, LSM11, LSM14B, LSM2, LSM4, LSR, LTB, LTBP1, LTBP2, LTBP4, LTBR, LUC7L2, LUC7L3, LXN, LY6G5C, LYL1, LYN, LYPLAL1,
LYRM1, LYRM9, LYSMD3, LZTS2, LZTS3, MAD1L1, MAF1, MAFA, MAFB, MAGI1, MAGIX, MAML1, MAN2A2, MAN2C1, MAP2, MAP2K1, MAP2K3, MAP2K7, MAP3K1, MAP3K20, MAP3K3, MAP3K5, MAP4K4, MAP4K5, MAP7,
MAPK11, MAPK14, MAPK1IP1L, MAPK8IP3, MAPK9, MAPKAPK3, MAPKBP1, MAPT, MARCHF2, MARCHF3, MARCHF5, MARCKS, MARCKSL1, MARF1, MARK2, MARK3, MARVELD2, MAST1, MAT2B, MATN2, MATR3, MAU2, MAZ, MB, MBLAC1,
MC5R, MCCC1, MCL1, MCM10, MCM3, MCM7, MCOLN1, MCU, MDC1, MDGA1, MDM2, MEAF6, MEAK7, MECOM, MED1, MED11, MED12L, MED13, MED13L, MED14, MED15, MED19, MED25, MED4, MEF2A,
MEF2D, MEGF10, MEGF8, MEI1, MELTF, MERTK, MESP1, MESP2, MEST, MET, METAP1, METRN, METTL21A, METTL23, METTL26, METTL2B, METTL5, METTL9, MEX3B, MFHAS1, MFSD12, MGAT2, MGAT4B, MGAT5B, MGRN1,
MICA, MICAL3, MICALL1, MICB, MICU2, MIDN, MIEN1, MIF, MIGA2, MINDY2, MINPP1, MIOS, MIPEP, MIS18A, MIS18BP1, MISP3, MKNK2, MKRN1, MKRN2, MLF2, MLLT1, MLLT11, MLST8, MLXIP, MLXIPL,
MMAA, MMAB, MMP11, MMP17, MMS19, MND1, MNT, MNX1, MOB3A, MOB3B, MON1A, MOSPD3, MOV10L1, MPC1, MPC2, MPLKIP, MPP2, MPP3, MPP7, MPPED2, MPST, MPV17, MPV17L2, MRAS, MREG,
MRM1, MRNIP, MRO, MROH5, MRPL10, MRPL11, MRPL17, MRPL23, MRPL24, MRPL34, MRPL38, MRPL39, MRPL4, MRPL42, MRPL45, MRPL51, MRPL54, MRPL58, MRPS12, MRPS17, MRPS28, MRPS30, MRPS33, MRPS6, MRTFA
